Organism: Homo sapiens
Source: Harmonizome dataset CCLE Cell Line Gene Expression Profiles
Set type: cell line
Association: gene-cell line associations by differential expression of gene across cell lines
Measurement: gene expression by microarray

High expression (201):
CD248, RASL12, DCTN2, APPL2, ALPL, ASB8, GLI1, CTIF, DTX3, MBD6, PFKM, B4GALNT1, ATP23, LOC100506844, CFL1, RAB34, MARS1, NSAP11, SOX18, CARS2, METTL1, RNF145, LUM, NAXD, CTDSP2,
BOK, CPZ, TSSC4, KANK2, KERA, ING1, NPAS4, OS9, SLC13A1, DDIT3, LTA4H, DRD1, BTN2A1, SNTG2, JPT2, PP12719, TEX11, MDM2, PIP4K2C, CCDC184, TM9SF2, C11orf96, SLC26A10P, PPP1R7, GIPC3,
TSPAN31, SOX30, TMEM119, FOXD2, TSFM, FOXF2, SSPN, MARCHF9, CDK4, PAK6-AS1, ACTG2, NEDD1, PTCH1, TRIM59, MUS81, EEF1AKMT3, ARHGEF10, GFPT2, SNAI1, COMMD10, PCTP, KCNE1, LPP, COL16A1, HEYL,
TNN, LOC100506731, SART1, ZFPL1, FREM3, TK1, COL11A1, POGLUT2, PCNT, STK25, RYR3, FOXF1, C5orf24, FNDC1, SBSPON, BMPR2, ITIH3, LOC100499489, PRDM6, PTPN21, SZRD1, CYYR1, SFTA1P, MTMR9, HSPB3,
ZNF596, SAMD11, HDAC5, PCDHB14, COL13A1, TLE5, PCDHB16, PGGT1B, XIRP1, ACTA2, TBX15, MRAS, TMC1, GPR55, NPPB, SLC38A4, BDKRB2, RPS6KB2, ENPEP, TAFA5, WFDC1, CLN8, ACTC1, TFDP1, TEX30,
CARMN, KLC2, TMEM128, NCKAP5L, FAT4, SLC8A3, LYNX1, CLEC2B, NBPF3, SLC35A4, DIP2C, RGS22, PDLIM3, AVIL, SHROOM1, NMNAT1, GRIP2, ATG12, TBX18, KISS1, SHCBP1, LIMS1, UBLCP1, CPQ, PDPN,
SARDH, EFEMP2, CCDC126, IL11, JAG2, DZIP1L, GLT8D2, LOC727944, TIAM2, PAMR1, HSD17B6, UGP2, HS3ST5, ARHGEF25, MICU3, NPTX2, PCBP3, SUN3, GPC4, GNAZ, GRIK1-AS2, PLCB2, LHX8, OGFOD3, CFAP157,
EIF1AD, FMO3, CZIB, CYS1, ZNF674, TIGD2, CDC27, C11orf58, ARPC5, SLC1A7, COLEC12, RBFOX2, EDIL3, C1QTNF2, ADGRB1, MAPK9, DDA1, LINC00597, PIMREG, CAP2, IP6K3, JAZF1, PARD3B, BANF1, RBM20,
PJA2

Low expression (206):
FAM162A, IL10RA, SEC14L3, MED12, TBC1D14, RTN4RL1, PAAF1, REN, NLRP10, MCRIP2, DPYS, CLNS1A, AOC3, DNAJC27-AS1, NELFA, AQP11, MTMR12, FOXO4, DROSHA, LOC286149, CRYBA4, NFXL1, CBLN1, TASOR, CLCA1,
TMEM41B, PAXX, SLC12A6, PDC, LOC400655, RAB26, CES5A, XIRP2, TMEM126B, LOC285423, TMEM33, TM7SF2, MOGAT3, E2F5, PIH1D2, LMBR1, C11orf40, CTSH, B3GAT1, MKNK2, MIR497HG, TCHH, KBTBD3, SLC48A1, MAPK12,
MOBP, ERMP1, DNAAF3, DCAF12, DEDD2, GGTA1P, GLP2R, HS3ST2, RUBCN, DCUN1D5, TRIM55, CAPN11, ROPN1, RIMS3, KDM4C, PCDHAC2, KCNN3, INSYN1, CARMIL3, TMPRSS11B, LRRC25, PCMTD2, ZMYND15, SLC16A11, ANGEL1,
CELSR3, TRPC7, DEAF1, ZNF562, CFAP107, PRG3, SCGB1A1, IFT140, LCN12, PPP1R3E, CCL16, ADCK2, PLPP6, KLF17, VMA21, TTBK1, COX8C, GNAT1, CFAP68, ARF2P, PVT1, PCDHA9, BOLL, MSI1, OR1F1,
GOLPH3, LETM1, GRM8, ARHGAP19-SLIT1, GCM1, CREBZF, LOC100128993, CTBP1, RCL1, RGL4, ZFP64, D21S2088E, TAAR3P, RFPL1S, TARS1, POU1F1, ZNF84, HLF, C5orf58, TOPORS, AKR1D1, FGFBP2, CPNE9, MED22, CLSTN3,
HCRTR1, TSPYL5, OR4D1, TRPV1, SLC39A10, PPP1R16A, DPAGT1, LOC100128751, ZNF10, DUSP13B, TIMM8B, DGCR5, WFDC5, SRSF8, APOL5, TRAV8-1, SLC6A18, NRXN2, RNMT, MANEAL, KRT78, NCKIPSD, MSMO1, GAK, PAFAH1B2,
ENAM, LGR5, ENPP6, RNF169, CD177, PRB4, PRTN3, ZNF26, CTBP1-DT, FOXRED1, CFAP161, SDHD, MAF1, PAK2, OPRL1, SLC37A4, ARHGAP15, ZNF274, LOC100288152, TARS2, ZSWIM5, SFRP4, NPY, EPB41, PIWIL1,
CMYA5, CCDC63, SCAND2P, KIF5C, DNM1P46, LRTOMT, GMNC, IPO4, KRT6B, LOC100506107, LOC100506470, POLR3G, RNF38, PDE6A, RASL10A, ALKBH2, LOC401052, DHCR7, CPEB2, ERG28, SAXO5, KDM6B, LOC255654, SPAST, PLCD4,
TOB1, RGS14, SELENOI, MDH1B, CDK8, C12orf76

Gene set: SJSA1
